GO term: CMP biosynthetic process
Species: Rattus norvegicus
Database: Gene Ontology annotations
Description: The chemical reactions and pathways resulting in the formation of CMP, cytidine monophosphate.
Identifier: GO:0009224
Synonyms: CMP anabolism; CMP biosynthesis; CMP formation; CMP synthesis
Parent terms: is a pyrimidine ribonucleoside monophosphate biosynthetic process; is a pyrimidine ribonucleotide biosynthetic process; is a CMP metabolic process
Aspect: biological process
Evidence codes: IEA electronic annotation

Genes annotated directly: involved in, IEA (4):
- Dck (deoxycytidine kinase)
- Uck1 (uridine-cytidine kinase 1)
- Uck2 (uridine-cytidine kinase 2)
- Uckl1 (uridine-cytidine kinase 1-like 1)
